# ATPO

Organism: Homo sapiens
Source: Probes & Drugs

Targets (5):
- GRIA2 (glutamate ionotropic receptor AMPA type subunit 2): biochemical pActivity 4.55
- GRIA4 (glutamate ionotropic receptor AMPA type subunit 4): biochemical pActivity 4.55
- GRIA1 (glutamate ionotropic receptor AMPA type subunit 1): biochemical pActivity 4.55
- GRIA3 (glutamate ionotropic receptor AMPA type subunit 3): biochemical pActivity 4.55
- BLM (BLM RecQ like helicase): biochemical pActivity 7.1
